Regulator (lncRNA or gene): AC003092.1
Species: Homo sapiens
Database: LncTarD

Positively regulated targets (1):
- TFPI2 (tissue factor pathway inhibitor 2): Glioblastoma, ceRNA(miR-195), apoptosis process(+);chemosensitivity(+); PMID 30442884
